intermediate filament organization
Xenopus tropicalis, Gene Ontology annotations

Control of the spatial distribution of intermediate filaments; includes organizing filaments into meshworks, bundles, or other structures, as by cross-linking.

Identifier: GO:0045109
Synonyms: intermediate filament organisation
Parent terms: is a intermediate filament cytoskeleton organization; is a supramolecular fiber organization
Child terms with annotated genes: intermediate filament bundle assembly (5)
Aspect: biological process
Evidence codes: IBA biological aspect of ancestor; ISS sequence or structural similarity

Genes annotated directly (1):
- krt18 (keratin 18, type I, gene 1): acts upstream of or within, ISS

Genes annotated directly: involved in, IBA (48):
- krt15.2 (keratin 15, type I gene 2)
- krt70 (keratin 70)
- krt55 (keratin 55)
- krt62 (keratin 62)
- krt34 (keratin 34)
- hes5.3 (hes family bHLH transcription factor 5, gene 3)
- LOC105946148 (keratin, type II cytoskeletal I)
- des (desmin, gene 1)
- krt78.2 (keratin 78, gene 2)
- krt20 (keratin 20)
- krt7 (keratin 7)
- krt78 (keratin 78, gene 1)
- vim (vimentin)
- krt12.5 (keratin 12, gene 5)
- krt59 (keratin 59)
- krt56 (keratin 56)
- krt15 (keratin 15, gene 1)
- krt23 (keratin 23)
- neff1 (neuronal intermediate filament family member 1)
- krt24 (keratin 24)
- krt9.2 (keratin 9, gene 2)
- krt12 (keratin 12, gene 1)
- agfg1 (ArfGAP with FG repeats 1)
- krt12.3 (keratin 12, gene 3)
- krt12.2 (keratin 12, gene 2)
- LOC105945215 (keratin, type I cytoskeletal 15)
- krt78.6 (keratin 78, gene 6)
- krt53 (keratin 53)
- bfsp2 (beaded filament structural protein 2)
- krt78.9 (keratin 78, gene 9)
- krt57 (keratin 57)
- krt78.3 (keratin 78, gene 3)
- des.2 (desmin, gene 2)
- krt9 (keratin 9, gene 1)
- krt78.4 (keratin 78, gene 4)
- krt78.5 (keratin 78, gene 5)
- krt61 (keratin 61)
- ina (internexin neuronal intermediate filament protein alpha)
- LOC116407951 (keratin-3, type I cytoskeletal 51 kDa-like)
- krt78.7 (keratin 78, gene 7)
- prph (peripherin)
- krt6b (keratin 6B)
- krt50 (keratin 50)
- krt80 (keratin 80, type II)
- krt54 (keratin 54)
- krt12.4 (Keratin 12, gene 4)
- krt8.2 (keratin 8)
- krt17 (keratin 17)

Further genes annotated to more specific terms (5):
eppk1, nefh, nefl, nefm, pkp2
